# amdizalisib

Organism: Homo sapiens
Source: Probes & Drugs

Targets (5):
- PIK3CB (phosphatidylinositol-4,5-bisphosphate 3-kinase catalytic subunit beta): inhibitor; biochemical pActivity 7.06
- PIK3CD (phosphatidylinositol-4,5-bisphosphate 3-kinase catalytic subunit delta): inhibitor; biochemical pActivity 9.52
- PIK3CG (phosphatidylinositol-4,5-bisphosphate 3-kinase catalytic subunit gamma): inhibitor; biochemical pActivity 7.42
- PIK3R1 (phosphoinositide-3-kinase regulatory subunit 1): cellular pActivity 9.52
- PIK3R2 (phosphoinositide-3-kinase regulatory subunit 2): biochemical pActivity 7.06
